Organism: Homo sapiens
Source: Harmonizome dataset COSMIC Cell Line Gene Mutation Profiles
Set type: cell line
Association: gene-cell line associations by mutation of gene in cell line
Measurement: gene mutation by data aggregation

Genes (1829):
ABCA1, ABCB1, ABCB8, ABCC1, ABCC12, ABI3BP, ABL2, ABLIM2, ABRAXAS1, ABTB2, ACAA2, ACACB, ACADSB, ACAP1, ACCS, ACP5, ACP6, ACSF3, ACSL4, ACSL6, ACTB, ACTL7A, ACTL9, ACTR3B, ACTRT1,
ACY3, ADAM10, ADAM12, ADAM17, ADAMTS15, ADAMTS16, ADAMTS17, ADAMTS20, ADAMTSL1, ADAMTSL2, ADCY3, ADCY7, ADGB, ADGRA1, ADGRB1, ADGRE2, ADGRF3, ADGRG3, ADGRL3, ADH6, ADH7, ADIG, AEBP1, AFDN, AFF3,
AFG2B, AFG3L2, AGO1, AGO2, AHCYL1, AHDC1, AHNAK2, AK9, AKAP1, AKAP13, AKAP14, AKAP3, AKAP9, AKNA, AKR1B10, AKT1S1, ALCAM, ALDH1A3, ALK, ALOXE3, ALPK2, ALPK3, ALPP, AMBRA1, AMER1,
AMER2, AMER3, AMFR, AMIGO3, AMPD3, AMT, AMZ2, ANAPC5, ANK2, ANKFN1, ANKLE2, ANKRD11, ANKRD12, ANKRD35, ANKRD36, ANKRD36C, ANKRD50, ANKS1A, ANO2, ANO5, ANO8, ANP32E, ANTXR2, AOC2, AOX1,
AP2M1, AP3B1, APC2, APEX1, APEX2, APOA5, APOD, AQP2, AQP6, AQR, ARAP2, ARHGAP28, ARHGAP31, ARHGAP32, ARHGAP35, ARHGAP8, ARHGAP9, ARHGEF10, ARHGEF10L, ARHGEF12, ARHGEF17, ARHGEF38, ARHGEF40, ARID1A, ARID1B,
ARMC5, ARNT2, ARRDC1, ASAP2, ASB10, ASB11, ASB17, ASIC2, ASIC3, ASPM, ASPSCR1, ATG10, ATG5, ATP11C, ATP12A, ATP13A1, ATP1B2, ATP1B4, ATP2B3, ATP2C1, ATP6AP2, ATP8B2, ATP8B4, ATP9A, ATRN,
ATXN2L, ATXN3, ATXN7, ATXN7L1, AUTS2, AVIL, AVL9, AXIN1, B3GALT4, BAG4, BAG6, BAHCC1, BAIAP3, BARHL1, BASP1, BAZ1B, BCL11A, BCL9, BCLAF1, BDP1, BEND7, BEST3, BET1L, BFSP1, BICD2,
BLTP1, BMP10, BOD1L1, BPIFC, BRCA2, BRD1, BRD3, BRDT, BRI3BP, BRSK2, BSN, BTBD10, BTBD19, BTBD2, BTBD9, BTLA, BTN2A1, BTN3A1, BTNL8, C1R, C1S, C2CD3, C3AR1, C4A, C4B,
C4BPB, C5AR2, C7, CA8, CABLES2, CABP7, CACHD1, CACNA1A, CACNA1B, CACNA1C, CACNA1D, CACNA1E, CACNA1F, CACNA1H, CACNB2, CADPS, CALCRL, CAMKK1, CAMSAP1, CAMTA2, CAPN10, CAPN12, CAPN14, CAPN15, CARMIL1,
CARS1, CASK, CASKIN2, CASP10, CATSPER1, CATSPERD, CBLN4, CBR1, CBX3, CC2D2A, CCDC107, CCDC180, CCDC183, CCDC62, CCDC88A, CCL24, CCN4, CCNK, CCNYL2, CCR7, CD101, CD109, CD1E, CD5, CD5L,
CD93, CD96, CDC123, CDC20B, CDC23, CDC40, CDH11, CDH15, CDH16, CDH2, CDH23, CDH24, CDK2, CDKL2, CDKN2A, CDR2, CDS2, CDYL, CEACAM3, CEL, CELA3B, CELSR3, CENPC, CENPE, CEP170B,
CEP192, CEP350, CEP72, CERCAM, CERS3, CETN3, CFAP184, CFAP46, CFAP58, CFAP74, CHAF1A, CHCHD6, CHD1, CHD2, CHD3, CHD4, CHD5, CHD8, CHIA, CHPF2, CHRDL2, CHRM1, CHRM2, CHRNA10, CHST15,
CILP, CIMAP1A, CLASRP, CLCA4, CLDN15, CLIP3, CLK2, CLK3, CLOCK, CLRN3, CLTC, CMTM1, CMYA5, CNBD1, CNGA3, CNN1, CNPPD1, CNTN4, CNTN5, CNTNAP2, CNTNAP5, COG2, COIL, COL11A1, COL11A2,
COL12A1, COL15A1, COL16A1, COL17A1, COL22A1, COL3A1, COL4A4, COL6A2, COL6A3, COL8A1, COL9A3, COLGALT1, COPS2, CORO1B, CORO7, CPAMD8, CPEB4, CPO, CPS1, CPSF1, CPSF2, CPT1B, CPT1C, CR1, CREBBP,
CRIP3, CROT, CRTC1, CSF3R, CSMD1, CSMD2, CSMD3, CSNK1E, CTAGE1, CTCF, CTNNA2, CTNNA3, CTNNBL1, CTPS1, CTSC, CTSE, CTSL, CTTNBP2, CTU1, CUBN, CWC22, CXCR3, CYFIP1, CYLC2, CYP1B1,
CYP4F22, CYP7A1, D2HGDH, DAB2IP, DACT1, DAPK1, DAPK2, DCC, DCDC1, DCDC2B, DCHS1, DCHS2, DCT, DDB2, DDHD1, DDX17, DDX41, DDX55, DDX59, DEF8, DENND4A, DENND4B, DEPDC4, DGKQ, DGKZ,
DHDH, DHX34, DHX36, DHX40, DHX9, DIPK1A, DISP3, DKC1, DLC1, DLGAP1, DLGAP2, DMRT2, DMXL1, DMXL2, DNAAF5, DNAH10, DNAH11, DNAH14, DNAH2, DNAH5, DNAJC5B, DNAJC6, DNTT, DOCK11, DOCK3,
DOCK4, DOCK9, DOK1, DOLK, DOP1B, DPP8, DPY19L3, DPYSL2, DRC11, DRD4, DSE, DST, DSTN, DSTYK, DTNB, DTX1, DUOX1, DYM, DYNC1H1, DYNC2H1, DYNC2I2, DYNC2LI1, DYRK1B, DZIP1, E2F1,
E2F7, E4F1, EBF3, EBF4, EDA2R, EDC4, EDIL3, EEF1DP1, EEIG1, EFCAB6, EFL1, EGF, EGR1, EHBP1, EHBP1L1, EHHADH, EIF2A, EIF2D, EIF3D, EIF4G3, EIF5B, ELAC2, ELAPOR1, ELFN1, ELK3,
ELMO2, ELOA2, ELOA3DP, ELOVL2, ELP1, ELP2, EML1, ENAM, ENGASE, ENTPD4, ENTPD5, ENTPD8, ENTR1, EP400, EPB41L3, EPB41L4B, EPCAM, EPDR1, EPHA10, EPHA2, EPHA5, EPHA6, EPHA7, EPHX1, EPPK1,
EPX, ERAP2, ERBB2, ERCC2, ERCC3, ERCC6, ERCC6L, ERMN, ERN1, ESRP1, ESYT2, ETV1, EVA1A, EXOC2, EXOC6B, EXOSC10, EXTL3, EYA2, F10, F13B, F8, FAHD2A, FAM107B, FAM124B, FAM153CP,
FAM167A, FAM170A, FAM193A, FAM193B, FAM199X, FAM47C, FAM47E, FAM9C, FAN1, FANCA, FANCI, FANCL, FASTKD2, FAT1, FAT2, FAT4, FBLIM1, FBLN1, FBLN7, FBXO47, FCGBP, FCMR, FER1L6, FGF20, FGFR3,
FICD, FKBP10, FLCN, FLG, FLG2, FLNA, FLNC, FLRT1, FLT1, FLYWCH1, FMN2, FMNL3, FMO2, FMO6P, FMR1NB, FNDC9, FOXN2, FRAS1, FRG1BP, FRMD8, FRMPD4, FSCB, FUT4, FXR2, FYCO1,
GABRP, GALC, GALE, GALNT5, GAREM2, GARIN4, GATA2, GATM, GBP1, GBX1, GCKR, GDE1, GDF5, GDF6, GEM, GFPT1, GFRA1, GGNBP1, GGT1, GHDC, GHSR, GINS4, GIPR, GJA3, GJD4,
GLCCI1, GLDN, GLI2, GLRA3, GLYR1, GMPR2, GNAI2, GNAS, GNB1L, GNE, GOLGA6D, GOLIM4, GP1BA, GPAA1, GPATCH1, GPATCH3, GPATCH8, GPC2, GPC5, GPLD1, GPR156, GPR158, GPR179, GPR20, GPR26,
GPR4, GPR50, GPRASP1, GPRC5B, GPRC5D, GPSM1, GPT2, GRB14, GREB1, GRID1, GRIN2A, GRIP1, GRIP2, GRM4, GRM7, GRXCR2, GSDMB, GSE1, GSTA1, GTF3C1, GUCY1A2, H19, H2BC1, H2BC12, H2BW1,
H4C3, H6PD, HCFC1, HCN1, HCN4, HDAC1, HDAC11, HDAC6, HDC, HDHD5, HECA, HEG1, HELT, HELZ2, HEPH, HEPHL1, HERC2, HGSNAT, HHATL, HHIPL2, HIVEP3, HLA-F, HMBOX1, HMGXB3, HNMT,
HNRNPUL1, HORMAD1, HOXA7, HOXB1, HOXB2, HOXD1, HOXD9, HPS3, HRNR, HS1BP3, HS3ST4, HS6ST2, HSD17B3, HSD17B4, HSF2BP, HSP90AB1, HSPA13, HSPA5, HSPA8, HSPG2, HTT, HUWE1, HYDIN, IAPP, ICAM4,
ICE1, IGBP1, IGF2, IGFALS, IGLON5, IGSF1, IGSF10, IGSF3, IGSF8, IGSF9, IHH, IKBIP, IL17B, IL23R, IL27RA, IL5RA, IL6R, ING1, INKA2, INPP5D, INPP5E, INPPL1, INSL6, INSM2, INSYN2A,
INTS1, INTS3, IQCN, IQSEC2, IREB2, IRGC, IRS4, IRX1, IRX5, ISG20L2, ISM1, ITCH, ITGA2B, ITGA9, ITGAL, ITGAM, ITIH5, ITPR1, ITPR2, ITPRID2, JADE1, JAG2, JAKMIP1, JAML, JARID2,
JMJD1C, JMJD8, JPT1, KAZN, KBTBD12, KCNA5, KCNAB2, KCNC4, KCNH7, KCNIP2, KCNIP4, KCNK6, KCNK7, KCNMA1, KCNN1, KCNT1, KCTD10, KCTD13, KCTD3, KDELR2, KDM2B, KDM6B, KDM8, KHDRBS1, KHSRP,
KIAA0319, KIAA1549, KIAA1614, KIAA1671, KIAA1755, KIAA2013, KIDINS220, KIF13A, KIF18B, KIF22, KIF5C, KIF9, KIR3DL1, KLF11, KLF15, KLF6, KLHDC3, KLHDC7A, KLHDC8B, KLHL10, KLHL20, KLHL22, KLHL38, KLHL4, KLK3,
KLRB1, KMT2A, KMT2C, KMT2D, KRABD3, KRT33A, KRT33B, KRT39, KTN1, L3MBTL1, LACTB, LAMA5, LAMB2, LAMB3, LARGE1, LATS2, LCE2D, LDLRAP1, LETM1, LGALS9C, LHB, LHX1, LHX6, LIFR, LILRA6,
LIMS2, LIPA, LIPM, LLGL1, LMBRD1, LMO7, LMTK3, LNPEP, LNX2, LONP1, LOXL2, LPA, LPXN, LRCH4, LRFN3, LRGUK, LRIG3, LRP1, LRP10, LRP12, LRP1B, LRP5, LRP6, LRRC10, LRRC20,
LRRC37A2, LRRC40, LRRC4B, LRRC53, LRRC8A, LRRN2, LSS, LTO1, LUZP1, LYST, LZTFL1, LZTS2, MAB21L1, MACF1, MAGEA3, MAGEA8, MAGEB3, MAGI2, MAGT1, MAK, MANEA, MAP3K3, MAP3K6, MAP3K9, MAP4,
MAPK12, MAPK3, MAPK8IP3, MARCHF10, MARCHF5, MARF1, MASP1, MAT1A, MBD1, MBD6, MBIP, MCF2L, MCM3, MCM4, MCM7, MCMBP, MCOLN1, MDM2, ME3, MECP2, MED12, MEF2C, MEOX1, MET, METTL21A,
MFAP1, MFAP3L, MFN2, MFSD2B, MFSD6L, MGAM, MID2, MIPEP, MKI67, MKNK1, MLC1, MLNR, MLST8, MLXIPL, MLYCD, MMP11, MMP24, MMP25, MOCS3, MORC1, MORC4, MRAS, MRPL58, MRPS31, MRRF,
MRTFA, MS4A12, MS4A8, MSH2, MSH3, MSH5, MSH6, MSLN, MSR1, MT3, MTA1, MTDH, MTHFD1L, MTMR6, MTR, MUC12, MUC16, MUC19, MUC2, MUC4, MUC5AC, MUC5B, MUC6, MUM1, MUS81,
MVP, MXRA5, MYBPC3, MYC, MYH7, MYH9, MYNN, MYO1E, MYO1G, MYO5A, MYO5B, MYO5C, MYO7A, MYO9B, MYOC, MYOCD, MYOF, MYT1, NAA35, NACA, NACC2, NAE1, NAGLU, NANS, NAP1L3,
NAPSB, NAV1, NAV2, NBAS, NBEA, NBPF10, NCAM1, NCCRP1, NCF4, NCK1, NCOR2, NDC80, NDUFA13, NEB, NECAB2, NECTIN2, NEDD4, NEDD9, NEK2, NES, NETO1, NEURL1, NEXMIF, NF1, NFASC,
NFAT5, NFATC1, NGLY1, NIBAN2, NIPSNAP1, NISCH, NIT1, NKX2-6, NLRC4, NLRP3, NLRX1, NMT2, NOAZFP, NOBOX, NOC4L, NOG, NOM1, NOTCH3, NPAS4, NPAT, NPC1, NPY4R, NQO1, NR0B1, NRP2,
NRXN1, NRXN2, NSD2, NSFL1C, NSUN5P2, NT5DC2, NTN5, NTNG1, NUBPL, NUP205, NUP214, NUP98, NUS1, NUTM2B, NWD1, NWD2, NXPE2, NYNRIN, OBSCN, OCRL, OFD1, OGFOD1, OGN, OLFM1, OLFML2A,
OPCML, OR10Q1, OR13H1, OR1A1, OR1E2, OR2AT4, OR2D3, OR2L1P, OR2T3, OR4A15, OR4C11, OR4C5, OR4P4, OR4S1, OR51A7, OR51B2, OR52N1, OR5H6, OR5I1, OR5L2, OR6B1, OR6C68, OR6P1, OR6Y1, OR8J3,
OSBPL7, OSR1, OTOG, OTP, OVGP1, P2RX4, P4HTM, PAGE1, PAH, PAK1IP1, PAK2, PAK6, PAOX, PAPPA2, PAPSS2, PAQR8, PARD3B, PARP15, PASK, PCDH9, PCDHA2, PCDHA7, PCDHA9, PCDHB13, PCDHB2,
PCDHG@, PCDHGA2, PCDHGA9, PCDHGB4, PCLO, PCMTD1, PCNX3, PCSK1, PCSK6, PDCD6IP, PDE1C, PDE4DIP, PDE5A, PDE8A, PDIA4, PDIA5, PDPR, PDS5A, PDZD8, PDZRN3, PDZRN4, PELP1, PEX2, PFKP, PGAP2,
PGBD2, PGLYRP3, PGM1, PGM5, PGPEP1L, PHC1P1, PHC3, PHF21A, PHF8, PHKA2, PHKB, PHTF2, PHYKPL, PI15, PIGP, PIK3C2B, PIK3C2G, PIK3CA, PIK3R1, PIK3R4, PILRB, PIPOX, PITPNM2, PIWIL1, PJA1,
PKD1, PKDREJ, PKHD1, PKN1, PKNOX1, PKP4, PLA2G6, PLAG1, PLAGL1, PLB1, PLBD1, PLCD1, PLCE1, PLCG1, PLCH2, PLD2, PLEC, PLEKHB1, PLIN2, PLIN4, PLK2, PLK3, PLOD2, PLPBP, PLSCR2,
PLTP, PLXNA1, PLXNA3, PLXNA4, PLXNB3, PLXND1, PMFBP1, PMPCA, PMS1, PMS2P1, PNLIPRP3, PNMA3, POLA2, POLE3, POLQ, POMGNT1, POMT1, POTEC, POTEI, POU3F4, POU5F2, PPARD, PPFIA3, PPM1A, PPP1R12B,
PPP1R12C, PPP1R26, PPP1R3F, PPP2R1A, PPP3CB, PPP6R2, PRAMEF1, PRDM14, PRDM16, PRDM2, PRDM7, PRDM9, PRELID3B, PREP, PREX2, PRG2, PRICKLE1, PRKAA2, PRKAB1, PRKCA, PRKD2, PRKG2, PRKN, PRL, PRMT7,
PRP4K, PRPF40B, PRPF6, PRPF8, PRR12, PRR19, PRR5-ARHGAP8, PRRC2A, PRRC2B, PRSS57, PSD3, PSG1, PSG2, PSMB3, PSMC2, PSMD1, PSMD5, PTCH1, PTCH2, PTCHD3, PTCHD4, PTDSS1, PTEN, PTGER4, PTGES2,
PTGFR, PTGIS, PTK6, PTPN20CP, PTPN23, PTPRS, PTPRT, PURB, PVRIG, PXDN, PYGM, PYGO2, QDPR, QPCT, QRICH2, QSOX2, R3HCC1L, R3HDM1, RAB17, RAB27A, RAB40AL, RABEP2, RAD51B, RAD51C, RAF1,
RAI1, RAMP3, RANBP3L, RANBP6, RAPGEF2, RAPGEF4, RAPGEF6, RARRES1, RBBP5, RBBP6, RBFOX1, RBL1, RBM14, RBM27, RBP1, RBP3, RBPJ, RBPMS, RC3H1, RCOR1, RD3, RECQL5, RELB, RELT, RERE,
RETSAT, REV1, REXO4, RFX2, RFX4, RFX5, RGS9, RHBDF1, RHEBL1, RHOBTB1, RHOH, RIMS2, RIN3, RIPK2, RMDN3, RNF111, RNF123, RNF128, RNF139, RNF17, RNF175, RNF19B, RNF20, RNF213, RNF31,
RNF4, RNF44, ROBO1, ROBO2, ROCK1, ROR2, RPGR, RPL34, RPP21, RPRD2, RPRM, RPS6KC1, RPTOR, RPUSD2, RPUSD3, RRAS, RSAD1, RSAD2, RSL1D1, RSPH3, RTL9, RUNDC3B, RYR1, RYR2, RYR3,
S100PBP, S1PR2, SAE1, SALL3, SAMD14, SAMD4B, SAXO1, SBF1, SBNO1, SCAF11, SCAF8, SCIN, SCN10A, SCN1A, SCN7A, SCN9A, SCUBE2, SCYL1, SDHA, SDK1, SDR42E1, SEC16A, SEC16B, SEC22A, SECISBP2L,
SEL1L2, SELPLG, SEMA3B, SEMA3D, SEMA4B, SEMA4C, SEMA4G, SEMA6D, SEPTIN8, SERPINB8, SERPINF2, SESTD1, SETDB2, SFRP1, SFRP5, SFTPB, SFXN1, SGK1, SGMS1, SGO1, SGSM3, SH2D3A, SH3PXD2B, SH3RF2, SH3TC1,
SHANK2, SHBG, SIDT2, SIGLEC11, SIGLEC7, SIK2, SIX4, SKIC2, SKIC8, SLC11A1, SLC14A1, SLC14A2, SLC16A1, SLC17A6, SLC18A3, SLC19A1, SLC1A7, SLC20A2, SLC22A1, SLC22A12, SLC22A16, SLC22A23, SLC24A5, SLC25A23, SLC25A24,
SLC25A33, SLC25A53, SLC26A4, SLC26A8, SLC26A9, SLC2A14, SLC2A4, SLC2A6, SLC30A4, SLC34A1, SLC35A5, SLC35C1, SLC35G5, SLC38A10, SLC38A11, SLC38A12, SLC39A2, SLC3A2, SLC41A1, SLC41A2, SLC44A5, SLC45A4, SLC46A3, SLC4A10, SLC4A11,
SLC4A4, SLC5A10, SLC5A4, SLC5A7, SLC60A2, SLC6A13, SLC6A17, SLC6A7, SLC71A1, SLC7A10, SLC7A14, SLC7A2, SLC7A7, SLC8A1, SLC9A5, SLCO1A2, SLCO4A1, SLFN12L, SLIT1, SLK, SLX4, SMAD2, SMAD4, SMARCA5, SMARCD2,
SMC1B, SMG6, SMOC2, SMPD4, SMTN, SMTNL1, SMYD3, SNAP47, SNAPC4, SNIP1, SNRPE, SNTN, SNX18, SNX21, SNX32, SOCS3, SORBS2, SORBS3, SORCS1, SORCS2, SORL1, SOX6, SOX7, SP140L, SPACA3,
SPAG9, SPDYC, SPDYE3, SPEF2, SPEN, SPG7, SPHK2, SPIC, SPINK5, SPINT1, SPMAP2, SPTA1, SPTAN1, SPTB, SPTBN5, SQLE, SREBF1, SRP54, SRRM1, SRRT, SS18L1, SSTR4, SSX2IP, ST6GAL2, ST6GALNAC5,
ST8SIA2, ST8SIA3, STAP2, STARD13, STAT3, STEAP3, STIM1, STK10, STK26, STK3, STK36, STOX2, STX17, STXBP1, SULF2, SURF1, SUSD2, SUV39H1, SV2B, SV2C, SVIL, SYBU, SYN2, SYNCRIP, SYNE1,
SYNE3, SYNJ1, SYNPO2, SYT12, SYT15, SYT2, SYTL5, SZT2, TAB1, TACC2, TACR1, TAF1C, TAF2, TAF3, TAF4, TAOK1, TAS1R2, TATDN2, TBC1D2, TBC1D20, TBC1D24, TBC1D30, TBL1X, TBX5, TBXT,
TCAF2, TCEAL3, TCEAL6, TCERG1L, TCP10L, TDRD6, TDRD9, TECTA, TEP1, TET1, TET3, TEX15, TFRC, TGM2, TGM6, TGM7, TGOLN2, THBS1, THOC2, THPO, THSD4, THSD7A, THUMPD3, TIAM1, TIE1,
TINAG, TJAP1, TJP2, TJP3, TLL1, TLR3, TM4SF1, TM9SF3, TMCC3, TMEM132B, TMEM132E, TMEM200C, TMEM201, TMEM231, TMEM39A, TMPRSS4, TMPRSS5, TNC, TNFRSF10D, TNFRSF19, TNFRSF21, TNFSF12, TNMD, TNNI1, TNNI2,
TNNI3K, TNNT2, TNR, TNRC18, TNS1, TNS3, TNXB, TOGARAM1, TOM1L1, TOR3A, TP53, TP53TG5, TPP1, TPR, TRAF2, TRAK1, TRANK1, TRAPPC12, TRDMT1, TRERF1, TRIM10, TRIM28, TRIM36, TRIM50, TRIM61,
TRIM63, TRIP12, TRMT5, TRNT1, TRO, TRPC4AP, TRPV5, TSC22D2, TSHR, TSHZ1, TSLIG3A, TSNAXIP1, TSPAN10, TSPEAR, TSSK2, TTC21B, TTC28, TTC39B, TTF1, TTK, TTN, TTYH3, TUBB8, TUBGCP5, TUT4,
TXLNB, UBC, UBE2S, UBLCP1, UBN1, UBR1, UBR2, UBR4, UGCG, UGGT2, UGT2A1, UGT2B4, ULK2, UNC13A, UNC93A, UPF2, UPF3B, UQCRC1, UROD, USH2A, USHBP1, USP16, USP20, USP28, USP35,
USP42, USP43, UTP25, VAC14, VANGL1, VAV1, VCAN, VDR, VIPR1, VIRMA, VPS13A, VPS13B, VPS13D, VPS16, VPS45, VRK3, VSIG4, VWA2, WBP4, WDFY3, WDR1, WDR17, WDR19, WDR3, WDR49,
WDR59, WDR74, WDR88, WDR91, WNK4, WRN, WWC2, WWP2, XKR4, XRCC6, XYLT1, XYLT2, YEATS2, YEATS4, YIPF2, YJU2B, YRDC, YTHDC2, YWHAB, ZBTB14, ZBTB17, ZBTB40, ZBTB48, ZC3H12A, ZC3H7B,
ZDBF2, ZDHHC1, ZER1, ZFAND1, ZFAT, ZFHX2, ZFHX4, ZFP57, ZFP64, ZFP90, ZFYVE1, ZFYVE28, ZHX3, ZIC3, ZMIZ2, ZMYM4, ZNF106, ZNF133, ZNF142, ZNF143, ZNF189, ZNF202, ZNF233, ZNF254, ZNF268,
ZNF275, ZNF296, ZNF304, ZNF33B, ZNF354B, ZNF362, ZNF382, ZNF395, ZNF404, ZNF407, ZNF431, ZNF432, ZNF440, ZNF443, ZNF462, ZNF491, ZNF493, ZNF536, ZNF547, ZNF556, ZNF558, ZNF563, ZNF57, ZNF596, ZNF611,
ZNF615, ZNF618, ZNF623, ZNF676, ZNF682, ZNF689, ZNF69, ZNF691, ZNF700, ZNF730, ZNF749, ZNF75D, ZNF789, ZNF791, ZNF804B, ZNF808, ZNF814, ZNF850, ZNF862, ZNF878, ZNF91, ZNF92, ZNHIT1, ZP2, ZP4,
ZSWIM3, ZSWIM8, ZZEF1, ZZZ3

Gene set: EFO-27
Human ovary adenocarcinoma cell line; established from the solid omental metastasis of a mucinous papillary adenocarcinoma of the ovary of a 36-year-old woman in 1979. (BRENDA Tissue and Enzyme Source Ontology, BTO_0002033)
